# LINC00894

Organism: Homo sapiens
Source: miEAA, NPInter mature

microRNAs (62):
hsa-miR-10a-3p, hsa-miR-10b-3p, hsa-miR-1197, hsa-miR-1249-3p, hsa-miR-1271-3p, hsa-miR-129-5p, hsa-miR-1306-3p, hsa-miR-130a-3p, hsa-miR-130b-3p, hsa-miR-133b, hsa-miR-134-5p, hsa-miR-135b-5p, hsa-miR-136-3p, hsa-miR-138-2-3p, hsa-miR-139-3p, hsa-miR-145-3p, hsa-miR-149-3p, hsa-miR-182-3p, hsa-miR-185-3p, hsa-miR-196b-3p, hsa-miR-19b-1-5p, hsa-miR-212-5p, hsa-miR-214-5p, hsa-miR-216a-3p, hsa-miR-218-1-3p,
hsa-miR-301a-3p, hsa-miR-301b-3p, hsa-miR-31-5p, hsa-miR-3184-3p, hsa-miR-320b, hsa-miR-320c, hsa-miR-320d, hsa-miR-323a-3p, hsa-miR-326, hsa-miR-328-3p, hsa-miR-330-3p, hsa-miR-339-5p, hsa-miR-346, hsa-miR-34a-3p, hsa-miR-34c-5p, hsa-miR-3666, hsa-miR-3681-3p, hsa-miR-370-3p, hsa-miR-409-5p, hsa-miR-423-5p, hsa-miR-4295, hsa-miR-4306, hsa-miR-4429, hsa-miR-4458, hsa-miR-449a,
hsa-miR-449b-3p, hsa-miR-4500, hsa-miR-454-3p, hsa-miR-4644, hsa-miR-486-3p, hsa-miR-5195-3p, hsa-miR-532-3p, hsa-miR-665, hsa-miR-670-5p, hsa-miR-6893-3p, hsa-miR-7-2-3p, hsa-miR-96-5p
